Set: TG(22:1(13Z)/15:0/22:2(13Z,16Z))
Species: Homo sapiens
Database: Harmonizome dataset HMDB Metabolites of Enzymes
Link: http://www.hmdb.ca/metabolites/HMDB51432
Set type: metabolite
Association: protein-metabolite associations by manual literature curation
Measurement: association by literature curation

Genes (34):
- APOA1 (apolipoprotein A1)
- APOA4 (apolipoprotein A4)
- APOA5 (apolipoprotein A5)
- APOB (apolipoprotein B)
- APOC3 (apolipoprotein C3)
- APOE (apolipoprotein E)
- CD36 (CD36 molecule (CD36 blood group))
- CEL (carboxyl ester lipase)
- CES1 (carboxylesterase 1)
- CETP (cholesteryl ester transfer protein)
- CPT1A (carnitine palmitoyltransferase 1A)
- CPT1B (carnitine palmitoyltransferase 1B)
- CPT2 (carnitine palmitoyltransferase 2)
- DGAT1 (diacylglycerol O-acyltransferase 1)
- DGAT2 (diacylglycerol O-acyltransferase 2)
- LIPA (lipase A, lysosomal acid type)
- LIPC (lipase C, hepatic type)
- LIPE (lipase E, hormone sensitive type)
- LIPF (lipase F, gastric type)
- LIPG (lipase G, endothelial type)
- LPL (lipoprotein lipase)
- MGLL (monoglyceride lipase)
- MOGAT1 (monoacylglycerol O-acyltransferase 1)
- MOGAT2 (monoacylglycerol O-acyltransferase 2)
- MOGAT3 (monoacylglycerol O-acyltransferase 3)
- MTTP (microsomal triglyceride transfer protein)
- P4HB (prolyl 4-hydroxylase subunit beta)
- PLB1 (phospholipase B1)
- PNLIP (pancreatic lipase)
- PNLIPRP1 (pancreatic lipase related protein 1)
- PNLIPRP2 (pancreatic lipase related protein 2 (gene/pseudogene))
- PNPLA3 (patatin like domain 3, 1-acylglycerol-3-phosphate O-acyltransferase)
- PNPLA4 (patatin like domain 4, phospholipase and triacylglycerol lipase)
- SLC27A1 (solute carrier family 27 member 1)
